Organism: Homo sapiens
Source: Harmonizome dataset Pathway Commons Protein-Protein Interactions
Set type: interacting protein
Association: protein-protein associations from low-throughput or high-throughput protein-protein interaction data
Measurement: association by data aggregation

Genes (2):
ELAVL1, UBC

Gene set: PANK3
pantothenate kinase 3. This gene encodes a protein belonging to the pantothenate kinase family. Pantothenate kinase is a key regulatory enzyme in the biosynthesis of coenzyme A (CoA) in bacteria and mammalian cells. It catalyzes the first committed step in the universal biosynthetic pathway leading to CoA and is itself subject to regulation through feedback inhibition by CoA. This family member is expressed most abundantly in the liver. [provided by RefSeq, Jul 2008] (NCBI Entrez Gene Database, 79646)
Link: http://www.ncbi.nlm.nih.gov/gene/79646
